SUPRAMOLECULAR FIBER
Homo sapiens, Enrichr library COMPARTMENTS Curated 2025

Set type: proteins located in a subcellular compartment
Resource: https://compartments.jensenlab.org/Search

Genes (614):
COL5A3 SCTR MYH10 CHMP4C CSRP1 MYH7 MYBPHL KIF11 KIF19 VIM MACF1 ASB2 FSD1 CHMP6 MYH9 SCO2 NEFM CCT4 ENKD1 KIF21B EFHC2 MYLK2 LDLRAP1 LRPPRC KIF7
ZNF804A CCT7 TWF2 DCTN1 PPP2R5A TMEM232 MYH7B CACNA1D MFAP4 TWF1 TNNT1 KIF2B MYH1 PKP2 BEX4 MNS1 GAS2L3 KIF3A KRT7 AVIL FAM161A EFHB KIF23 CLIP2 LMNA
TUBA4A KIF18B TUBB4B KIF1A GPER1 TUBA1A COL5A1 CAMSAP2 CFAP126 KRT76 SNPH SCN8A NOS1AP SHTN1 PKN1 KY CAPN6 MAPRE2 CSRP3 BIN1 PLEC NDRG1 MYPN MID2 SKA3
TUBD1 KIF12 CLASP1 KIF27 MYL3 ARFGEF2 MYH6 SLC4A1 HRC ACKR2 ARHGEF2 CHMP4B TPM3 CCT3 SRPRB PDE4B DNM2 REEP2 NES SYNPO2L MARK4 DES WAS CENPE KLHL22
LMOD2 TUBB3 TMOD1 RNF138 MAPRE1 KRT25 CASQ1 THSD4 PRPH2 CSNK1D TMOD3 KCNE1 DYNC1I2 BCL10 AHNAK TCHP REEP3 KIF5C KRT5 ADPRHL1 PDLIM3 CCT6A SPEF1 PSTPIP2 EZR
IFT70A TNNT2 COL5A2 DMTN CEP57 DIAPH1 FBN1 CORO1A KRT4 HLA-DRB1 CALM2 NEB COL3A1 POTEF POTEJ KRT20 CCDC57 CHMP7 NCKAP5 MFAP2 DCDC2C CCT8 PARP4 GAS2 GJB6
TBCC KRT72 TUBA3E CLASP2 MATCAP1 IQGAP2 PPP1R12B UNC13D PYROXD1 SPACA9 FKBP1A CFAP161 PPP1R12A TMEM214 TMOD4 MISP ANKRD1 RYR1 DLG1 TCP11L1 GFAP PYCARD TTL BIRC5 MYL2
CIMIP2B ENKUR KIF15 TOGARAM2 KRT18 CHMP2A EML4 ACTL8 MEFV ADAMTS10 MYOZ3 SYBU SYNPO CLMP KIF18A SYNE2 DCDC2B AIF1 CASP1 NEXN CCT2 TUBG1 PDLIM4 BOD1 ACTG2
ASPM KIF2C FBN2 PRICKLE4 TNNI1 TUBB2A ZW10 KIF16B ARL3 PAFAH1B1 KIFC2 AMOT COL2A1 TCP1 KIF13B TRIM54 TUBB4A TPM4 KRT6A KRT78 LTBP4 SCN5A OBSL1 LMOD3 KIF1B
SKA2 KCNN2 DMD DIAPH2 ACTA1 MYO1B KRT84 SCN1A SPAG5 TBCB MED12 MICAL2 SARM1 CRHBP DISC1 KRT79 AHNAK2 RIBC2 CIMAP1A LMOD1 AFAP1 HAUS3 TUBA8 TPM1 DYNLT1
NPPC TUBB KIF13A TNNT3 MYH2 TPM2 PDLIM7 PKP1 ARHGAP6 TUBGCP2 DCXR CFAP52 NUMA1 NME7 CDK5RAP2 CACNA1C KIF17 DCDC2 MYOZ1 MYOM2 LUZP1 KRT13 DYNC1LI1 GGPS1 UPP2
BCAS3 TUBB6 ZWILCH MYO9A TTLL1 MYBPC3 TUBA1B KRT19 SAXO1 MAP10 MYO18A IQGAP1 MYL6B LOC112694756 RYR2 KIF20A ACTN1 DRC4 ITGB1BP2 KIF3C NCKAP5L MAP6D1 KRT17 CLTC SIMC1
KRT86 POLG2 VCL KIF9 MYO6 HAUS5 FHL2 TPT1 MAP1B TEKT4 MYH11 TOX4 ADAMTSL5 SRI CACNA1S CHMP2B PDE4DIP ATP2B4 MYL4 CDK5R1 KATNB1 CCDC66 LIMA1 TUBGCP3 SYNE1
PACRG CFAP144 KLHL41 TLK2 MAP4 MYOM1 CEP295 RMDN1 FHL5 REEP4 KRT15 KRT36 MFAP1 TUBA3D SYNM ACTN2 FLNB FBLN1 CFAP77 MAP3K11 CFAP210 SVIL KIF5B CYP2A6 RTN2
KIF5A ACTBL2 POTEI CHMP5 KIFC1 SPAG8 CFAP20 RHOQ NCKIPSD FLNA CCSAP CLDN11 PGM5 KIF6 CDK1 DIAPH3 LUM TNNI3 AURKC MARK2 MYL7 ANK2 WIPF1 PDLIM1 KIF1C
SELENOS KRT74 MTA1 VMAC LRRC27 KRT83 CFAP53 SIRT2 GTSE1 KRT16 CEP162 FHDC1 ANK3 FGF13 DNAJB4 MYL9 KRT3 MPG MX2 TEKT2 MYO9B MYH13 HAUS7 DNM3 POLR2M
CHMP1A NEFL RAB3D KRT80 SAA2 KRT31 TRIM63 COL1A2 PCNX4 REEP1 HNRNPU COL11A2 MAP1S METAP1 LRRC10 PVALEF SERP1 TNNC2 EML3 ANK1 CDK2AP2 MYBPC2 CSRP2 PARVB TBCD
PDLIM5 COL28A1 EML1 CFL2 HABP4 KIF3B COL6A1 KIF25 PDLIM2 TUBA3C DNM1 RYR3 SNCA TUBE1 PSMA6 ODF1 COL6A3 KRT2 CCT5 DPP9 DNAJB6 MYH15 KIF21A RADIL KIF24
AURKB SORBS2 ARL6 TNNI2 KRT82 MYBPC1 KATNAL1 INF2 KRT6B PLS3 MTCL1 IFT70B ARHGEF25 KRT14 GRAMD2B FBXW11 CLIP4 TUBB2B SYNPO2 SPRY2 ATP2A1 KRT81 LMNTD2 TUBAL3 LTBP1
COL1A1 CIMIP2C KRT8 PSTPIP1 SPTBN4 MAPRE3 SEPTIN9 GAS7 KLHL21 MTCL2 TUBB8B CHMP1B RNF4 TOGARAM1 TUBA4B TTR KIF14 KIF20B POF1B BFSP2 FAM110A CALM1 MYH14 SMPX SLC1A4
KNSTRN MYZAP NEBL MYL5 DST ACTL9 SHROOM4 KRT85 SKA1 CORO1B MX1 FLNC MYBPH RNF103-CHMP3 CAMSAP1 PALLD KIF4A ACTG1 NEFH ERLN KRT71 SAXO2 IGFN1 RMDN3 BMP10
CASQ2 KRT77 CIMAP1D KATNAL2 ODAM KRT10 BFSP1 MYH4 HAUS2 TEKT3 EPPK1 DLGAP2 MAP9 HAUS6 HID1 RCSD1 MYOT KRT9 PNN AKNA SCN3B ACTC1 MAP6 DYNC2H1 TBCE
TEKT1 NOL6 FRG1 SLC25A23 KRT75 KRT1 TUBG2 FLACC1 HAUS8 HAUS4 ACTN3 KRT6C CUL3 CAPN3 MYL11 FKBP1B TUBA1C MYOM3 KRT73 MYH3 COL11A1 MAP2K2 OBSCN HDAC6 SYNC
MYL12B MFAP5 INA LDB3 TRIM55 STUB1 CFAP45 MYOZ2 CLIP1 SMTNL1 EFHC1 KIF22 DNM1L CLIP3 EFEMP2 CALM3 ABRA FMNL3 MYL1 MYH8 POTEE PLS1 SCO1 ARHGAP18 DYNC1H1
SLC8A1 MYO18B TMOD2 ACTN4 TUBB8 SSNA1 MICAL1 FAM161B KLHL40 KNTC1 HAUS1 RMDN2 PRC1 TCAP
